# FGFR2b ligand binding and activation

Organism: Rattus norvegicus
Source: Reactome, Enrichment Map gene sets
Note: members projected from human orthologs

Genes (9):
Fgf7, Fgfbp1, Fgf1, Fgf10, Fgf3, Fgfbp3, Fgf22, Fgfr2, Fgf2

Identifier: R-RNO-190377.1
